Curated Gene Ontology annotations of one organism
Evidence codes: EXP inferred from experiment; IDA direct assay; ISS sequence or structural similarity; TAS traceable author statement

L-ornithine catabolic process (biological process, GO:0006593)
- orr (Ornithine racemase): involved in, TAS PMID:10715017

ornithine metabolic process (biological process, GO:0006591)
- ortB (2-amino-4-ketopentanoate thiolase beta subunit): involved in, IDA PMID:4407783
- ortA (2-amino-4-ketopentanoate thiolase alpha subunit): involved in, IDA PMID:4407783
- ord (2,4-diaminopentanoate dehydrogenase): involved in, TAS PMID:4684685

2,4-diaminopentanoate dehydrogenase activity (molecular function, GO:0047530)
- ord: enables, ISS

3-aminobutyryl-CoA ammonia-lyase activity (molecular function, GO:0047459)
- kal (3-aminobutyryl-CoA ammonia lyase): enables, ISS

3-keto-5-aminohexanoate cleavage activity (molecular function, GO:0043720)
- kce (3-keto-5-aminohexanoate cleavage enzyme): enables, ISS

Ala-tRNA(Pro) deacylase activity (molecular function, GO:0043906)
- proX (Prolyl-tRNA editing protein ProX): enables, IDA PMID:14663147

D-proline reductase activity (molecular function, GO:0050002)
- prdA (D-proline reductase proprotein PrdA): enables, IDA PMID:10085076

L-erythro-3,5-diaminohexanoate dehydrogenase activity (molecular function, GO:0047124)
- kdd (L-erythro-3,5-diaminohexanoate dehydrogenase): enables, ISS

aminoacyl-tRNA deacylase activity (molecular function, GO:0002161)
- proX: enables, IDA PMID:15886196

ornithine racemase activity (molecular function, GO:0050157)
- orr: enables, IDA PMID:19251850; enables, IDA PMID:10715017

proline racemase activity (molecular function, GO:0018112)
- prdF (Proline racemase): enables, EXP PMID:24314397; enables, EXP PMID:5722267

pyridoxal binding (molecular function, GO:0070280)
- orr: enables, IDA PMID:19251850

Organism: Acetoanaerobium sticklandii DSM 519
